Organism: Drosophila melanogaster
Source: Alliance of Genome Resources curated wild-type expression

Genes expressed here (21):
- brp (bruchpilot): (adult stage, immunohistochemistry) PMID:20127822
- svp (seven up): (third instar larval stage, in situ reporter) PMID:1295747
- Syn (Synapsin): (adult stage, immunohistochemistry) PMID:20127822
- Khc (Kinesin heavy chain): (adult stage, immunohistochemistry) PMID:20127822
- rtp (retinophilin): (adult stage, immunohistochemistry) PMID:20739554
- Eps-15 (Epidermal growth factor receptor pathway substrate clone 15): (adult stage, immunohistochemistry) PMID:20127822
- ro (rough): (pupal stage P5(ii), immunohistochemistry) PMID:1974228; (pupal stage P7, immunohistochemistry) PMID:1974228; 16 more
- cdi (center divider): (prepupal stage, immunohistochemistry) PMID:17118962; (third instar larval stage, immunohistochemistry) PMID:17118962
- sdk (sidekick): (pupal stage P6, immunohistochemistry) PMID:29361567; (pharate adult stage P9, immunohistochemistry) PMID:29361567; 2 more
- S (Star): (third instar larval stage, RNA in situ) PMID:7924981
- Spred (Sprouty-related protein with EVH-1 domain): (third instar larval stage, in situ reporter) PMID:1363086; (third instar larval stage, in situ reporter) PMID:8798144
- rho (rhomboid): (prepupal stage P4(i), in situ reporter) PMID:1363086; (prepupal stage, in situ reporter) PMID:1363086; 13 more
- Csp (Cysteine string protein): (adult stage, immunohistochemistry) PMID:20127822
- ninaE (neither inactivation nor afterpotential E): (larval stage, in situ reporter) PMID:11182084; (third instar larval stage, in situ reporter) PMID:10230791; 2 more
- Delta (delta): (third instar larval stage, immunohistochemistry) PMID:7619731
- Pect (Phosphoethanolamine cytidylyltransferase): (day 0 of adulthood, immunohistochemistry) PMID:30737130
- PlexA (Plexin A): (third instar larval stage, immunohistochemistry) PMID:20826677
- gogo (golden goal): (pupal stage P7, immunohistochemistry) PMID:18341990; (pupal stage P6, immunohistochemistry) PMID:18341990
- dlg1 (discs large 1): (adult stage, immunohistochemistry) PMID:20127822
- Trl (Trithorax-like): (pupal stage P7, immunohistochemistry) PMID:18033669; (pupal stage P6, immunohistochemistry) PMID:18033669
- Arr2 (Arrestin 2): (adult stage, immunohistochemistry) PMID:20869596

Further genes annotated to more specific terms (2):
fra, crb

Structure: photoreceptor cell R5
Outer photoreceptor cell of the adult eye whose rhabdomere is located at a non-right angle vertex of the shorter of the two parallel sides of the trapezoid of rhabdomeres in each ommatidium. It has a single axon that projects along a single lamina optic cartridge (Fischbach and Dittrich, 1989; Wolff and Ready, 1993).
Identifier: FBbt:00004221
Synonyms: lamina receptor cell R5; R5
Parent terms: is a outer photoreceptor cell
Child terms with annotated genes: rhabdomere R5 (2); photoreceptor cell R5 stalk (1)
